rabeprazole pharmacodynamics pathway
Rattus norvegicus, Rat Genome Database Pathway Ontology annotations

The pathway of rabeprazole-target interaction and of the biochemical or physiological responses to drug. Rabeprazole is a compound in the class of proton pump inhibitors used in the treatment of acid-related disorders. Genetic variations can cause differences in the response of the organism to the drug.

Identifier: PW:0001848
Parent terms: is a rabeprazole drug pathway
Evidence codes: ISO sequence orthology

Genes annotated directly: ISO from SMPDB (11):
- Ca1 (carbonic anhydrase 1)
- Chrm3 (cholinergic receptor, muscarinic 3)
- Atp4a (ATPase H+/K+ transporting subunit alpha)
- Sst (somatostatin)
- Hrh2 (histamine receptor H 2)
- Clic2 (CLIC family member 2)
- Gast (gastrin)
- Slc26a3 (solute carrier family 26 member 3)
- Atp4b (ATPase H+/K+ transporting subunit beta)
- Sstr4 (somatostatin receptor 4)
- Cckbr (cholecystokinin B receptor)
